Transcription factor: ZXDB (zinc finger X-linked duplicated B)
Species: Homo sapiens
Database: ChEA3 tissue library, ovary
Content: genes co-expressed with the factor in samples of this tissue

Co-expressed genes (300):
TAB2, QSER1, TOP2B, ATRX, KIF2A, TPR, MED14, PTPN12, PAPOLA, AQR, SPIN2B, DPP8, RAD50, PHF3, SPIN3, SEC63, ZNF182, RB1, THOC2, GOLGA4, ZNF92, CDC42BPA, PRRC2C, JMJD1C, VAMP7,
DDI2, RP11-15J10.1, CENPF, GOLGB1, PHF6, USP48, UBQLN2, NT5C1B, KAT2B, CEP290, BOD1L1, KIF20B, CNOT1, LATS1, RANBP2, HTATSF1, ZXDA, TJP1, ZMYM2, WDR44, FAM120A, ZNF280C, SMC3, LRRCC1, MIS18BP1,
RP4-613B23.5, SUPT20H, KTN1, ENOX1, RPS6KA3, ROCK2, ATOSA, SCML1, PCM1, ZBTB26, ANKRD12, AKAP7, OTUD4, NOL8, ARMCX5, LEO1, FBXO30, NHLRC2, TMEM131, LCORL, LRRFIP1P1, USP31, DCLRE1A, IBTK, ZFC3H1,
CTD-2021K4.1, AHCTF1, GOLGA5, BMS1P12, PUM2, ASH1L, RP11-366M4.11, GOLGA1, ARCN1, ERCC6L2, PABIR1, RAP1A, WNK3, AKAP11, RP11-495P10.10, NUP58, CCDC82, MBNL2, EEA1, MARF1, MANEA, LSM12P1, AKAP9, TRAJ12, ZNF107,
WAPL, CKAP2, MLLT10, GTF2IP4, UACA, TRAJ22, OCLM, PIK3CA, SMARCAD1, ERI2, MAP10, MTDH, EHBP1, ATP11C, NCOA1, CPAP, CTAGE4, USPL1, CAPN7, SMC4, SECISBP2L, FHIP2A, CUL3, CEP170, TRAJ20,
ASCC3, TOM1L1, UBE3A, TTC21B, ASPM, ROCK1, MND1, RP11-578C11.2, RP13-228J13.5, HELZ, USP7, ANKRD36BP1, F8A1, SEC24B, C1QL3, EIF3A, BIVM-ERCC5, FTOP1, WWP1, ZNF138, SOS1, ITSN2, CENPE, MTRNR2L12, CDK19,
KMT2E, PDS5A, SMC5, TOPBP1, TMEM131L, KMT2A, TENT2, UBE4A, COPB1, RNF6, ZNF800, GTF2I, EPC2, UFL1, RAB11FIP2, ZNF75D, RPRD2, CASP8AP2, PDCD6IP, NKRF, CASD1, EIF4G3, ZC3H11A, RAB6A, LRRFIP1,
ARHGAP32, PDS5B, SLC22A3, CCP110, ZBTB33, WDR7, TRBV25OR9-2, SLK, OR7A10, DICER1, TBL1X, ZDBF2, TRIM60P14, ZC3H7A, BAZ1B, CD2AP, HMGN5, EML4, WASF1, PDCD4, UBR3, OR4P1P, KIAA0753, SOS2, ZBTB6,
SLMAP, KRTAP15-1, SLC19A2, STAM2, ZFP3, NOX1, MTFR2, CEP295, POLR2M, SUZ12, PCGF5, HSPH1, DENND4A, SMC2, CBLL1, KIAA1143, PPP4R3A, PIAS1, RP11-955H22.2, MED13, TBC1D15, USP12, TRDJ2, POT1, BMS1P22,
TAF1, YLPM1, ZNF518B, BRD10, ZNF292, PLCL2, HS6ST2, PARP4, HDX, KLF3, SLAIN2, RP5-928E24.4, SIAH1, CEBPZ, CNST, ST7L, RBM26, USP9X, STAG1, TRAV7, OR14A16, FBXL4, CAMSAP2, BRCA2, CNTRL,
KCTD3, SGMS1, ERICH5, TRDJ3, PABPC1, RBL2, SAMD15, PRKAB2, RP4-576H24.2, LARS1, EFCAB14, PRDM2, GTF2A1, VEZF1, MED23, MIA3, CEP63, LIM2, CLCN5, WASHC2A, MYO9A, PLCB4, PPID, USP34, ERO1B,
TAPT1, CEP120, TRAV12-1, RP11-10A2.1, KMT5B, OCRL, DEFT1P, ATG3, CWF19L2, ARL15, EFL1, SLC9B2, EBLN2, U2SURP, ARL13B, IREB2, NEUROD6, TRPC6P1, AC244489.1, DEFB122, RP11-170L3.6, BSPH1, OTOR, TRIM4, BMPR2
